Organism: Homo sapiens
Source: GeneSigDB
Tissue: Stomach
Study organism: Human
Platform: Custom Oligo Array
Source paper: PMID 15690055, TableS11

Genes (42):
ADAM28, ANGPTL2, ASB2, BMP5, C1S, CCR5, CHRNA3, CPE, CPM, DKK3, FJX1, HSPB7, IFI16, IFIT1, IGFBP2, IGFBP4, ISG15, ITPKB, KDR, LCP1, LCP2, MAPK8IP1, MX1, OARD1, PDE1B,
PDE7B, PDGFRA, PLPP3, PPP2R1B, PRELP, RAB31, RAB38, RELN, RPS6KA1, S100A1, S100P, SF3A1, SPON1, SVIL, TGFBI, THY1, USP18

Signature: Stomach_Kang05_56genes
Supplementary Table 1 List of differentially expressed known genes between GISTs with KIT mutation and PDGFRA mutation NOTE. *  average of 17 GISTs with KIT mutation / Universal HumanReference RNA; ?  average of 3 GISTs with PDGFRA mutation / Universal HumanReference RNA.
